Gene set: NR2C2 human tf ARCHS4 coexpression
Species: Homo sapiens
Database: Enrichr library ARCHS4 TFs Coexp
Set type: genes whose expression correlates most with the named gene across public RNA-seq samples
Resource: http://amp.pharm.mssm.edu/archs4

Genes (299):
ACIN1, ADAR, ADD1, AFF1, AHCTF1, AHNAK, AHSA2P, AKAP13, ANAPC1, ANAPC2, ANKRD52, ARFGEF2, ARHGAP35, ARHGEF11, ARHGEF12, ARHGEF2, ASH1L, ASXL1, ASXL2, ATG2B, ATM, ATP11A, ATP11B, ATP8B2, ATXN1L,
ATXN2L, ATXN7, ATXN7L3, B4GALNT2, BAZ2A, BIRC6, BLTP1, BLTP2, BRD1, BRD2, BTAF1, CABIN1, CCDC88C, CDK12, CDKN1B, CEP192, CFLAR, CHD2, CHD3, CHD8, CIC, CICP14, CMTR1, CNOT1, CPSF7,
CREBBP, CREBZF, CTDSP2, CUL9, DCAF8, DDX39B, DDX3X, DDX42, DENND11, DENND4B, DHX38, DIAPH1, DICER1, DIDO1, DIP2B, DMXL1, DNAH1, DNHD1, DNM2, DOCK2, DOCK8, DYNC1H1, DYRK1A, EIF4B, ELK4,
EP300, EP400, ERBIN, ESYT2, ETS1, FAM168A, FAM168B, FAM53B, FBRS, FNBP4, FOXK1, GBF1, GCN1, GIGYF1, GOLGA8A, GTF2I, HCFC1, HECTD1, HECTD4, HERC1, HERC2, HERC2P2, HIPK1, HIVEP2, HNRNPL,
HNRNPU, HNRNPUL1, HTT, HUWE1, ICE1, IGF2R, ILF3, INPP4A, INPPL1, INTS1, INTS3, KAT6A, KDM2A, KDM3B, KDM5C, KDM7A, KHDC4, KHNYN, KLF13, KMT2A, KMT2B, KMT2C, KMT2D, LDB1, LENG8,
LIMD1, LMTK2, LNPEP, LRBA, LRRC37A4P, MACF1, MADD, MAML1, MAN2A2, MAPK1, MAPK8IP3, MARF1, MBNL1, MCL1, MCM3AP, MDC1, MECP2, MED12, MED13, MED13L, MICAL3, MINK1, MLLT6, MON2, MPRIP,
MTOR, MYCBP2, MYO9B, MYSM1, NCOA2, NEURL4, NFAT5, NIPBL, NOP9, NOTCH2, NPIPA1, NPLOC4, NSD1, NSD2, NSUN5P1, NUFIP2, NUMA1, NUP153, NUP210, OGT, PACS1, PANK3, PBX2, PCF11, PCNX1,
PCNX3, PDS5A, PHF12, PHF2, PI4KA, PICALM, PIEZO1, PIK3R1, PIKFYVE, PKD1P1, PLCG1, POLE, POM121, PPP6R2, PRKCB, PRKDC, PRPF8, PRR14L, PRRC2A, PRRC2B, PTAR1, PTPRJ, PURB, RALGAPB, RANBP2,
RBL2, RBM33, RERE, RLIM, RNF169, RP11-1212A22.1, RP11-124L9.2, RP11-488L18.4, RP11-958N24.1, RPTOR, SBF1, SEC16A, SETD1B, SETD5, SETX, SF1, SF3B1, SFPQ, SIK3, SLC35E2B, SLC7A6, SMARCA2, SMCHD1, SMCR8, SMG1,
SMG1P1, SMG1P3, SMG5, SMG7, SNRNP200, SNRNP70, SORL1, SP1, SP3, SPEN, SPG11, SPTAN1, SPTBN1, SRCAP, SRRM2, SSH2, STRN, SUGP2, SUPT6H, SYMPK, SYNE1, SYNE3, SYNGAP1, SZT2, TAOK1,
TAOK2, TASOR2, TCF20, TEP1, TGOLN2, TLN1, TMEM63A, TNKS2, TNPO2, TRAPPC10, TRIO, TRIP12, TRRAP, TUBGCP6, UBP1, UBR4, UBR5, UBTF, UGGT1, UHMK1, UPF1, URB1, USP19, USP24, USP34,
UTRN, VPS13A, VPS13B, VPS13C, VPS13D, WASH5P, WDFY3, WDR26, WNK1, ZBED6, ZBTB40, ZC3H11A, ZC3H7B, ZFC3H1, ZFP91, ZKSCAN8, ZMIZ2, ZNF592, ZNF609, ZNF646, ZNF664, ZNF740, ZSWIM8, ZZEF1
